Organism: Drosophila melanogaster
Source: Alliance of Genome Resources curated wild-type expression

Genes expressed here (3):
- neur (neuralized): (third instar larval stage, in situ reporter) PMID:8674417
- rho (rhomboid): (prepupal stage P3, in situ reporter) PMID:10952893
- sc (scute): (third instar larval stage, in situ reporter) PMID:7649474

Structure: campaniform sensillum of anterior crossvein
Campaniform sensillum associated with the anterior cross vein and wing vein L3. It is a large circular sensillum, with a high profile and a distinct discontinuity between the dome and socket.
Identifier: FBbt:00004086
Synonyms: anterior crossvein campaniform sensillum; anterior crossvein sensillum campaniformium; sensillum campaniformium of anterior crossvein
Parent terms: is a wing campaniform sensillum; part of anterior crossvein
